# Monogenic Diabetes

Organism: Homo sapiens
Source: Enrichr library GeDiPNet 2023
Set type: genes associated with a disease
Resource: http://gedipnet.bicnirrh.res.in/

Genes (20):
ABCC8, BLK, BSCL2, GATA6, GCK, HNF1A, HNF1B, HNF4A, HNRNPUL2-BSCL2, INS, INS-IGF2, INSR, KCNJ11, KLF11, LMNA, MC4R, NEUROD1, PAX4, PDX1, PPARG
